InterPro Predicted Protein Domain Annotations
Organism: Homo sapiens
Source: Harmonizome
Protein domains predicted for gene products based on sequence similarity to known domain signatures

## Protein argonaute-3
Genes: AGO3

## Protein argonaute-2
Genes: AGO2

## Corneodesmosin
Genes: CDSN

## Sulphonylurea receptor
Genes: ABCC8, ABCC9

## 5-Hydroxytryptamine 1B receptor
Genes: HTR1B

## Oligosaccaryltransferase
Genes: OST4

## Claudin-14
Genes: CLDN14

## Dymeclin
Genes: DYM

## Claudin-12
Genes: CLDN12

## Nephrocystin-4
Genes: NPHP4

## Vasohibin
Genes: VASH1, VASH2

## Coronin 1C
Genes: CORO1C

## BolA protein
Genes: BOLA1, BOLA3, LOC102725214

## Popeye protein
Genes: POPDC1, POPDC2, POPDC3

## Antileukoproteinase
Genes: SLPI

## Protein wntless
Genes: WLS

## Stromelysin-3
Genes: MMP11

## Endophilin-B2
Genes: SH3GLB2

## TMEM117 protein
Genes: TMEM117

## Protein Nucling
Genes: UACA

## Seamphorin 4F
Genes: SEMA4F

## Coronin 1B
Genes: CORO1B

## Ubiquilin-1
Genes: UBQLN1

## Tropomodulin-1
Genes: TMOD1

## Plastin-1
Genes: PLS1

## Claudin-11
Genes: CLDN11

## TMEM238 protein
Genes: TMEM238

## Protein melan-A
Genes: MLANA

## TMEM156 protein
Genes: TMEM156

## Ubiquilin-2
Genes: UBQLN2

